# Distal myopathy, Tateyama type

Organism: Homo sapiens
Source: Orphanet rare diseases and associated genes

Distal myopathy, Tateyama type is a rare, genetic, slowly progressive, distal myopathy disorder characterized by muscle atrophy and weakness limited to the small muscles of the hands and feet (in particular, thenar and hypothenar muscle atrophy), increased serum creatine kinase, and severely reduced caveolin-3 expression on muscle biopsy. Some patients may also show calf hypertrophy, pes cavus, and signs of muscle hyperexcitability.

Associated genes (1):
- CAV3 (caveolin 3): disease-causing germline mutation(s), PMID:11805270 PMID:18930476

Identifier: ORPHA:488650
Parent terms: is a Autosomal dominant distal myopathy; is a Qualitative or quantitative defects of caveolin-3
